# actin filament branching (GO:0090135)

Organism: Homo sapiens
Source: miEAA, GO Annotations indirect mature

microRNAs (4):
- hsa-miR-760
- hsa-miR-34a-5p
- hsa-miR-106b-3p
- hsa-miR-155-5p
